Paroxetine
Homo sapiens, Harmonizome dataset DrugBank Drug Targets

A benzodioxole that consists of piperidine bearing 1,3-benzodioxol-5-yloxy)methyl and 4-fluorophenyl substituents at positions 3 and 4 respectively; the (3S,4R)-diastereomer. Highly potent and selective 5-HT uptake inhibitor that binds with high affinity to the serotonin transporter (Ki = 0.05 nM). Ki values are 1.1, 350 and 1100 nM for inhibition of [3H]-5-HT, [3H]-l-NA and [3H]-DA uptake respectively. Displays minimal affinity for alpha1-, alpha2- or beta-adrenoceptors, 5-HT2A, 5-HT1A, D2 or H1 receptors at concentrations below 1000 nM, however displays weak affinity for muscarinic ACh receptors (Ki = 42 nM). Antidepressant and anxiolytic in vivo. (Chemical Entities of Biological Interest Ontology, CHEBI_7936)

Link: http://www.drugbank.ca/drugs/DB00715
Set type: drug
Association: protein-drug associations by manual literature curation
Measurement: association by literature curation

Genes (10):
CYP2C8 CHRM2 SLC6A4 CHRM1 CHRM3 CHRM5 SLC6A2 CHRM4 HTR2A CYP2B6
